Organism: Sus scrofa
Source: Gene Ontology annotations
Aspect: biological process
Evidence codes: IBA biological aspect of ancestor; IEA electronic annotation; ISS sequence or structural similarity

Genes annotated directly (2):
- CAV2 (caveolin 2): involved in, ISS
- RAB3A (RAB3A, member RAS oncogene family): involved in, ISS

Genes annotated directly: involved in, IEA (40):
CNTNAP1, LOC100626988, MTM1, TERT, MIEF2, VPS54, PNPT1, RHOT2, FIS1, MARCKS, LIG3, RAB38, LETMD1, EDN1, SLC25A46, MIEF1, SLC25A33, RHOT1, MTFR2, MFN2, PPARGC1A, FANCG, MTX1, EDNRA, OPA1,
CLUH, RAB32, TMEM11, BCS1L, MTX3, SUPV3L1, HSD17B10, GABPB1, HTRA2, LRRK2, PYROXD2, MFN1, A0A287BQP7, PINK1, MTCH2

Genes annotated directly: involved in, IEA; IBA (4):
CEP89, CHCHD10, CHCHD2, MSTO1

Genes annotated directly: involved in, IBA (7):
- DNAJA3 (DnaJ heat shock protein family (Hsp40) member A3)
- ADCK1 (aarF domain containing kinase 1)
- LETM2 (leucine zipper and EF-hand containing transmembrane protein 2)
- VPS13D (vacuolar protein sorting 13 homolog D)
- PTCD2 (pentatricopeptide repeat domain 2)
- LETM1 (leucine zipper and EF-hand containing transmembrane protein 1)
- VPS13A (vacuolar protein sorting 13 homolog A)

Genes annotated directly: involved in, IBA; IEA (5):
- ATAD3A
- LONP1 (lon peptidase 1, mitochondrial)
- PHB1 (prohibitin 1)
- STOML2 (stomatin like 2)
- VPS13C (vacuolar protein sorting 13 homolog C)

Further genes annotated to more specific terms (147):
A0A5G2QRP7, A0A8W4F7Y6, A0A8W4FAC6, A0A8W4FKA9, ACAD9, AIFM2, APOO, APOOL, ATF2, ATG3, ATP23, ATP5F1D, ATPAF2, BAK1, BAX, BBC3, BCL2L1, BCL2L10, BCL2L2, BID, BLOC1S2, BNIP3, BNIP3L, BOK, CCAR2,
CHCHD3, CHCHD4, CHCHD6, CMC1, COA3, COA4, COA7, COA8, COX11, COX14, COX16, COX17, COX18, COX19, COX20, COX7A1, DMAC1, DMAC2, DNAJC11, ERBB4, FASTKD3, FGD4, FMC1, FOXRED1, GDAP1,
GHITM, HIGD1A, HIGD1B, HIGD1C, HIGD2A, HSPD1, IMMT, KDSR, LOC102159422, LYRM2, LYRM7, MAIP1, MFF, MICOS13, MIGA1, MIGA2, MIMS1, MTCH1, MTFP1, MTFR1, MTFR1L, MTLN, MUL1, ND1, ND2,
ND4, ND5, ND6, NDUFA6, NDUFAF1, NDUFAF2, NDUFAF3, NDUFAF4, NDUFAF5, NDUFAF6, NDUFAF7, NDUFAF8, NDUFS3, NDUFS4, NDUFS5, NME3, NUBPL, OCIAD2, OXA1L, PARL, PET100, PISD, PLD6, PLSCR3, PMAIP1,
PTPMT1, RAB5IF, RCC1L, ROMO1, SCO1, SCO2, SDHAF1, SDHAF2, SDHAF3, SDHAF4, SIRT3, SMIM20, SPATA18, SPATA19, STARD7, STMP1, STPG1, SURF1, THG1L, TIMM10B, TIMM13, TIMM21, TIMM22, TIMM29, TIMM50,
TIMM8A, TIMM9, TIMMDC1, TMEM126A, TMEM126B, TMEM186, TMEM223, TMEM242, TMEM70, TOMM70, TTC19, UCP2, UQCC2, UQCC3, UQCC4, UQCC5, UQCC6, UQCRFS1, USP30, VDAC2, VPS35, ZDHHC18

GO term: mitochondrion organization
A process that is carried out at the cellular level which results in the assembly, arrangement of constituent parts, or disassembly of a mitochondrion; includes mitochondrial morphogenesis and distribution, and replication of the mitochondrial genome as well as synthesis of new mitochondrial components.
Identifier: GO:0007005
Synonyms: mitochondria organization; mitochondrial biogenesis; mitochondrial organization; mitochondrion biogenesis; mitochondrion organisation
Parent terms: is a organelle organization
Child terms with annotated genes: mitochondrial fission (11); mitochondrial membrane organization (34); mitochondrial fusion (15); apoptotic mitochondrial changes (27); sperm mitochondrion organization (1); mitochondrial respiratory chain complex assembly (82); mitochondrial protein catabolic process (5); mitochondrial respirasome assembly (8)
